Organism: Homo sapiens
Source: miEAA, GO Annotations indirect mature

microRNAs (39):
hsa-miR-122-5p, hsa-miR-1262, hsa-miR-128-3p, hsa-miR-1304-3p, hsa-miR-216a-3p, hsa-miR-23a-5p, hsa-miR-23b-5p, hsa-miR-335-5p, hsa-miR-3672, hsa-miR-3681-3p, hsa-miR-3940-5p, hsa-miR-4284, hsa-miR-4507, hsa-miR-4701-3p, hsa-miR-4772-3p, hsa-miR-4793-3p, hsa-miR-498-5p, hsa-miR-508-5p, hsa-miR-515-5p, hsa-miR-519d-5p, hsa-miR-519e-5p, hsa-miR-5695, hsa-miR-629-3p, hsa-miR-635, hsa-miR-6512-3p,
hsa-miR-661, hsa-miR-6720-5p, hsa-miR-6736-5p, hsa-miR-6742-3p, hsa-miR-6774-5p, hsa-miR-6776-5p, hsa-miR-6839-3p, hsa-miR-6849-3p, hsa-miR-6864-3p, hsa-miR-6890-3p, hsa-miR-766-3p, hsa-miR-7703, hsa-miR-873-3p, hsa-miR-98-5p

microRNA set: negative regulation of complement activation, lectin pathway (GO:0001869)
